Phenotype: Posterior staphyloma
Species: Homo sapiens
Database: Human Phenotype Ontology gene annotations
Description: A localized defect in the posterior eye wall with protrusion of uveal tissue due to alterations in scleral thickness and structure.
Identifier: HP:0030856
Parent terms: is a Scleral staphyloma

Genes with this phenotype in their diseases (9):
- ARL2 (ARF like GTPase 2): microcornea, rod-cone dystrophy, cataract, and posterior staphyloma 1 (OMIM:619082, 1/4)
- BEST1 (bestrophin 1): autosomal dominant vitreoretinochoroidopathy (OMIM:193220)
- CFAP410 (cilia and flagella associated protein 410): Retinal Dystrophy with or without Macular Staphyloma (OMIM:617547, 3/3)
- FEM1B (fem-1 homolog B): neurodevelopmental disorder with behavioral, ear, and skeletal abnormalities (OMIM:621263, 1/5)
- HADHA (hydroxyacyl-CoA dehydrogenase trifunctional multienzyme complex subunit alpha): Long chain 3-hydroxyacyl-CoA dehydrogenase deficiency (ORPHA:5, occasional)
- IMPG2 (interphotoreceptor matrix proteoglycan 2): retinitis pigmentosa 56 (OMIM:613581, 1/12)
- MC1R (melanocortin 1 receptor): Oculocutaneous albinism type 2 (ORPHA:79432, occasional)
- OCA2 (OCA2 melanosomal transmembrane protein): Oculocutaneous albinism type 2 (ORPHA:79432, occasional)
- PIGT (phosphatidylinositol glycan anchor biosynthesis class T): Intellectual disability-seizures-hypophosphatasia-ophthalmic-skeletal anomalies syndrome (ORPHA:369837, occasional)
